# NONHSAG023117

Organism: Homo sapiens
Source: miEAA, NPInter mature

microRNAs (2):
- hsa-miR-670-5p
- hsa-miR-665
